Holocarboxylase synthetase deficiency
Homo sapiens, Orphanet rare diseases and associated genes

A rare, early-onset and life-threatening, multiple carboxylase deficiency that when left untreated, is characterized by vomiting, tachypnea, irritability, lethargy, exfoliative dermatitis, and seizures that can worsen to coma and death.

Identifier: ORPHA:79242
Parent terms: is a Disorder of other vitamins and cofactors metabolism and transport

Associated genes (1):
- HLCS (holocarboxylase synthetase): disease-causing germline mutation(s) (loss of function), PMID:16134170
